Organism: Homo sapiens
Source: Human Phenotype Ontology gene annotations

Genes with this phenotype in their diseases (2):
- FRYL (FRY like transcription coactivator): Pan-Chung-Bellen syndrome (OMIM:621049, 1/1)
- RNU2-2 (RNA, U2 small nuclear 2): developmental and epileptic encephalopathy 119 (OMIM:621304, 1/1)

Further genes annotated to more specific terms (165):
ALMS1, CCNK, VPS37D, UNC13A, KICS2, PUS3, STX1A, PIDD1, SLC2A1, KCNJ13, ADSL, ERCC2, TARS1, MED13L, ZMYND11, TMEM270, SQSTM1, NEXMIF, PODXL, VPS13C, PRKAR1B, CHMP1A, LRRK2, OTX2, CSF1R,
ADNP, EIF4H, DLK1, NLGN1, PRPH2, DNAJC30, RFC2, PPIL1, SLC6A17, AP2M1, FKBP6, NLGN4X, OCA2, SLC6A8, GATAD2B, RPE65, UBE3A, GTF2I, SYNJ1, CHD8, SPATA7, LNPK, CARS1, CDC40, CLTC,
TET3, GRN, APC2, CHD2, PGAP1, WLS, LINGO1, HSD17B10, CIT, HERC1, PIGH, SRRM2, FOXG1, COG6, SMC1A, KDM6B, RNF113A, MECP2, ABCC8, BUD23, TELO2, ATRX, PDE2A, HTRA2, SLC9A6,
GTF2IRD1, ALG11, WDR4, TBC1D2B, GLI3, VCP, CDKL5, SYNGAP1, ATP10A, AMPD2, TTI1, SNRPN, NAV3, WARS2, BAZ1B, LRAT, GRIN1, UBR5, SPTBN1, MED12, TBR1, YWHAZ, MAN2C1, POGZ, TTC19,
NOTCH3, TYROBP, MEG3, SCN1A, NTNG2, CTNNA2, PARK7, CHAMP1, POLA1, CREBBP, LIMK1, MAPT, METTL27, CABP4, CACNA1G, PSEN1, NOVA2, NTNG1, TBL2, DCTN1, ITPR1, MBD5, DDX59, NLGN3, SHANK3,
TREM2, NCF1, UCHL1, DNAJC6, EP300, GRIK2, SMARCA2, DBR1, GTF2H5, SH2B1, FOXP2, SNX14, IQSEC2, ELN, LCA5, RTL1, INPP4A, TMEM106B, MPLKIP, TUBB3, PRKN, PINK1, ERCC3, CNTNAP2, GABBR2,
AARS1, DYRK1A, SLC6A1, PLA2G6, CLIP2, VPS13A, GTF2IRD2, TMTC3, NF1, GTF2E2, SNCA, OPHN1, PIGS, GM2A, CHMP2B

Phenotype: Abnormal social development
A substantial lag in the achievement of or divergence from typical milestones in social interaction and communication skills. Social-emotional competencies in young children include helping, sharing, comforting, and exhibiting empathy and compliance.
Identifier: HP:0025732
Parent terms: is a Abnormal social behavior
Child terms with annotated genes: Delayed early-childhood social milestone development (30); Reduced social responsiveness (77); Abnormal response to social norms (73)
